Transcription factor: DMRTA2 (DMRT like family A2)
Species: Homo sapiens
Database: ChEA3 tissue library, colon
Content: genes co-expressed with the factor in samples of this tissue

Co-expressed genes (300):
HJURP, DHFR, AC016717.1, NKX2-1, ODAM, AC016772.4, H3C12, ALDH3A1, HSPA8, H4C14, AC119403.1, CCNA2, H2BC14, GAPDH, ASCL5, NUF2, H1-3, EIF5AL1, HDGF, SUPT4H1, RP11-129B9.2, CNOT9, INHBB, NPM1, TRMT6,
ECT2, TSN, DLX5, RP11-761N21.2, CPSF4L, TMPRSS13, PERP, HSPD1, NXF2, HAX1, DLX6, LHX1, NXF2B, SP9, CALML3, H2AC15, RIPPLY1, SCGB1D2, PTMA, CDK1, SKP2, TDG, SET, OBP2B, SH3BP4,
RP11-564D11.3, WDR77, EVX1, H3C13, TENT5D, MZT1, CCT5, AC012512.1, CDC25C, SPAG5, RHOBTB3, ZFP57, TOP2A, TARS1, AP000936.1, TBX3, KRT6A, DNM1P38, RP11-627D16.2, TRIP13, ACP4, H3C11, HMGB1, CBY2, BEX5,
RP11-381E24.4, ZNF391, ZWILCH, H2AC16, AC023347.2, H2AC14, FANCD2P2, ASB9, CPLX2, MRPL3, SKA3, CYCSP6, CILK1, H2BC21, NIFK, DARS2, CA8, MASTL, MCCC2, NKD1, RAN, XRCC5, ILF2, MRPL9, DLGAP1,
DTYMK, PRTFDC1, CACYBP, POGK, COPS8, UCK2, H2BC26, NEK2, KNSTRN, H2BC10, PRDX2, EFTUD2, ZC3H15, RP11-432M8.21, PAQR4, DCLRE1A, CH507-9B2.5, SMC2, CCDC43, NUP88, GART, RPE, ETF1, PSMD5, NUP210P2,
RPS3AP23, CEBPZ, EIF4A1, SH3GL2, LENEP, KIF20A, LTAP1, AC074338.5, PPIAL4C, NUCLEOLIN, GMCL1P2, ENOPH1, GUSBP10, IBSP, SUCO, HMMR, RPS26P8, CCNB1, FGF20, TUBA1B, PRB3, H1-5, NUP155, PA2G4, DTL,
MAD2L1, CDCA2, FOXA1, CCT4, MEST, AC005722.4, ASCL2, FOXQ1, ORC1, HTATSF1P2, CTD-2587H24.1, CCNC, TLCD1, PARPBP, OBP2A, PAICS, BMI1, MANEAL, RP11-432M8.19, H1-9P, RCC1, MCM10, H2AC21, KIF25, TEDC2,
SP3P, EEF1E1P1, KPNB1, KARS1, AURKA, IQGAP3, CDC6, TSR1, RP5-935K16.2, CCT3, SYNCRIP, RP11-562I5.1, LHFPL1, JMJD4, YTHDF1, TIMM23, RPL7L1, HAUS6, CCT2, RPL39P6, SRP9, MYCN, IRX5, CDC23, NUP37,
ZWINT, KREMEN1, H3C15, H3C14, GFM2, SEPHS1, MORF4L2, AMMECR1, LGALS7, INTS7, NEDD1, PSMG1, TMPO, BZW1, MRPL58, UTP20, BUB1, PPIL1, TSNAX-DISC1, PPP2CA, SLC38A8, RBM8A, TSEN15, CDC25A, RP1-81D8.4,
PRDM13, HMGN1, DHFRP1, CEP72, FAM111B, EIF2S2, RP11-315O8.1, IPO5, SLC5A6, H2AC4, PAX9, PNO1, NCBP1, CDC45, KPNA2, HNRNPF, PPIA, XPO4, HAUS1, CCT7, RP11-1223D19.6, CANX, PFAS, BARD1, THOC3,
IGFL1, CKAP2, NEMP1, CYP1A1, HSPE1P3, HBS1L, MCM6, GPR180, PIGW, H2AZ1, MRPL50, RAD18, CDC20, PTTG1, HES6, H2BC8, ZAR1L, NME1P1, XPO1, ZNF239, PSMB4, CENPH, TOMM22, PSAPL1, BTF3L4P2,
CENPQ, DSC3, SHMT1, ZNF670, YARS1, GAL, MTMR2, UBE2E1, ABCE1, NAA15, TNS4, CYP4X1, SSB, EXO1, PYCR3, NOP2, PHF19, WDR75, IPO4, SNRPB, SOX14, UTP15, RACGAP1, ZBTB2, CHRNB2
